Organism: Mus musculus
Source: MSigDB 2026.2.Mm, Mammalian Phenotype Ontology

Members (42):
Alk, Arb2a, Bmi1, Brdt, Cdkn1c, Cftr, Chd7, Col1a1, Cpap, Egfr, Fshr, Gata4, Gh, Ghr, Gnrh1, Gnrhr, Hsd17b1, Hsd17b3, Kiss1r, Lepr, Lhcgr, Lhx3, Magel2, Mthfr, Ncoa3,
Nhlh2, Npr2, Nr2c2, Nr2f2, Nsmf, Nupr1, Olfm1, Polr3h, Rln1, Rora, Rpl29, Smpd3, Sp4, Tac2, Ube2d2a, Vgf, Wdr11

Gene set: MP_DELAYED_SEXUAL_MATURATION
immaturity of the sexual organs at a given age
Exact source: MP:0001938
